# primary autosomal recessive microcephaly 11

Organism: Homo sapiens
Source: Rat Genome Database disease ontology annotations
Evidence codes: IAGP association of genotype and phenotype

A primary autosomal recessive microcephaly that has material basis in homozygous or compound heterozygous mutation in the PHC1 gene on chromosome 12p13.

Genes annotated directly (1):
- PHC1 (polyhomeotic homolog 1): IAGP from ClinVar; IAGP from OMIM; IAGP from ClinVar PMID:25741868

Identifier: DOID:0070287
Synonyms: MCPH11; PHC1-RELATED CONDITION
Parent terms: is a autosomal recessive primary microcephaly
